Cell type: CD56dim Natural killer cell, Peripheral blood
Species: Homo sapiens
Database: CellMarker 2.0
Papers: Distinct Signatures in the Receptor Repertoire Discriminate CD56bright and CD56dim Natural Killer Cells. Frontiers in immunology 2020 (PMID 33335526)
Tissue: Peripheral blood
Condition: normal

Marker genes (7):
- B3GAT1 (beta-1,3-glucuronyltransferase 1): reported as CD57; experiment (PMID 33335526)
- CX3CR1 (C-X3-C motif chemokine receptor 1): experiment (PMID 33335526)
- CD58 (CD58 molecule): experiment (PMID 33335526)
- HLA-E (major histocompatibility complex, class I, E): experiment (PMID 33335526)
- CXCR1 (C-X-C motif chemokine receptor 1): experiment (PMID 33335526)
- BSG (basigin (Ok blood group)): reported as CD147; experiment (PMID 33335526)
- ATP1B3 (ATPase Na+/K+ transporting subunit beta 3): reported as CD298; experiment (PMID 33335526)
